Organism: Homo sapiens
Source: miEAA, TAM Function precursor

microRNAs (23):
- hsa-mir-125b-1
- hsa-mir-125b-2
- hsa-mir-1285-1
- hsa-mir-1285-2
- hsa-mir-132
- hsa-mir-142
- hsa-mir-145
- hsa-mir-147b
- hsa-mir-155
- hsa-mir-184
- hsa-mir-18a
- hsa-mir-1908
- hsa-mir-203a
- hsa-mir-203b
- hsa-mir-205
- hsa-mir-21
- hsa-mir-210
- hsa-mir-23a
- hsa-mir-29b-1
- hsa-mir-29b-2
- hsa-mir-31
- hsa-mir-34a
- hsa-mir-378a

microRNA set: Wound Healing
